GO term: tripeptidyl-peptidase activity
Species: Danio rerio
Database: Gene Ontology annotations
Description: Catalysis of the release of an N-terminal tripeptide from a polypeptide.
Identifier: GO:0008240
Parent terms: is a serine-type exopeptidase activity
Aspect: molecular function
Evidence codes: IBA biological aspect of ancestor; IEA electronic annotation; ISS sequence or structural similarity

Genes annotated directly (2):
- tpp2 (tripeptidyl peptidase 2): enables, IEA; IBA
- tpp1 (tripeptidyl peptidase I): enables, IBA; ISS PMID:14609438
